GO0030252 growth hormone secretion
Rattus norvegicus, miEAA, miRWalk GO mature

microRNAs (3):
rno-miR-128-3p, rno-miR-146a-5p, rno-miR-328a-3p
